Organism: Mus musculus
Source: MSigDB 2026.2.Mm, Mammalian Phenotype Ontology

Members (9):
- Lztfl1 (leucine zipper transcription factor-like 1)
- Akap4 (A kinase anchor protein 4)
- Ttc29 (tetratricopeptide repeat domain 29)
- Spata6 (spermatogenesis associated 6)
- Dnah2 (dynein, axonemal, heavy chain 2)
- Poc1b (POC1 centriolar protein B)
- Eno4 (enolase 4)
- Ttc21a (tetratricopeptide repeat domain 21A)
- Styxl1 (serine/threonine/tyrosine interacting-like 1)

Gene set: MP_ABNORMAL_SPERM_END_PIECE_MORPHOLOGY
any structural anomaly of the short tip of the sperm flagellum, adjacent to the sperm principal piece and furthest from the sperm head, which contains only the axoneme surrounded by the plasma membrane
Exact source: MP:0009837
